Organism: Homo sapiens
Source: Harmonizome dataset GeneRIF Biological Term Annotations
Set type: biological term
Association: gene-biological term associations from literature-supported statements describing functions of genes
Measurement: association by literature curation

Genes (7):
CDK6, CDKN1B, CYP19A1, CYP2A6, ERBB2, HOXB13, PIK3CA

Gene set: letrozole
A triazole that has formula C17H11N5. (Chemical Entities of Biological Interest Ontology, CHEBI_6413)
